Organism: Homo sapiens
Source: DGIdb

Targets (5):
- ALOX15 (arachidonate 15-lipoxygenase): DTC
- AR (androgen receptor): DTC
- CYP1A2 (cytochrome P450 family 1 subfamily A member 2): DTC
- CYP2C9 (cytochrome P450 family 2 subfamily C member 9): DTC
- CYP3A4 (cytochrome P450 family 3 subfamily A member 4): DTC

Compound: NONIVAMIDE
